Organism: Homo sapiens
Source: KEA3, PhosphoNetworks.rawKSI library
Content: substrates found on protein microarrays (PhosphoNetworks)

Substrates (30):
SFMBT1, TFAM, CDK9, TERF2IP, MDM4, EIF4B, NFATC4, ASAP3, PINX1, MLX, LAS1L, LUZP1, RBM17, PDS5A, BMX, CSTF2T, CSRP3, CSNK1G2, HCLS1, NOC2L, MAGEA9, SUCLG1, AGER, EEF1D, UHMK1,
CSDE1, ZBTB18, GPBP1L1, NEUROD1, MTA1

Kinase: CDK14 (cyclin dependent kinase 14)
